microRNA set: mature conventional dendritic cell differentiation (GO:0097029)
Species: Mus musculus
Database: miEAA, GO Annotations indirect mature

microRNAs (4):
mmu-miR-329-3p, mmu-miR-362-3p, mmu-miR-202-3p, mmu-miR-466q
